Extravascular Hemolysis
Homo sapiens, DisGeNET, curated associations

UMLS: C0312854
Class: Pathologic Function

Associated genes (6):
- ATP7A (ATPase copper transporting alpha): score 0.30; CTD; 1 papers
- G6PD (glucose-6-phosphate dehydrogenase): score 0.30; CTD; 2 papers
- HMOX1 (heme oxygenase 1): score 0.30; CTD; 1 papers
- HP (haptoglobin): score 0.30; CTD; 1 papers
- SOD1 (superoxide dismutase 1): score 0.30; CTD; 1 papers
- SLC40A1 (solute carrier family 40 member 1): score 0.30; CTD; 1 papers
